regulation of cellular response to stress
Saccharomyces cerevisiae S288C, Gene Ontology annotations

Any process that modulates the frequency, rate or extent of a cellular response to stress. Cellular response to stress is a change in state or activity of a cell (in terms of movement, secretion, enzyme production, gene expression, etc.) as a result of a stimulus indicating the organism is under stress. The stress is usually, but not necessarily, exogenous (e.g. temperature, humidity, ionizing radiation).

Identifier: GO:0080135
Parent terms: is a regulation of cellular process; is a regulation of response to stress
Regulates: regulates cellular response to stress
Child terms with annotated genes: regulation of DNA repair (35); regulation of stress-activated protein kinase signaling cascade (8); regulation of cellular response to heat (3); regulation of cellular response to oxidative stress (1); regulation of cellular response to amino acid starvation (4); regulation of cellular response to glucose starvation (7); regulation of response to endoplasmic reticulum stress (19); regulation of DNA damage checkpoint (17); regulation of SREBP signaling pathway (1)
Aspect: biological process
Evidence codes: IMP mutant phenotype

Genes annotated directly (2):
- ECM25 (Ecm25p): involved in, IMP PMID:34010635
- COM2 (Com2p): involved in, IMP PMID:31799324

Further genes annotated to more specific terms (88):
ASA1, ASF1, BDF1, CDC13, CDC28, CDC73, CMR1, CSM2, CTR9, DCR2, ETT1, FMP45, GAS1, GCD1, GCN2, GCN3, GCN4, GLC7, GLE2, HHO1, HMO1, HOS2, HRR25, ISW1, IXR1,
KIN1, KIN2, LCD1, LEO1, MEC1, MGS1, MID2, MNL1, MPH1, MSG5, OLA1, PAF1, PDI1, PMT1, PMT2, PMT3, PMT4, PMT5, POL30, PPH3, PSY2, PSY3, PSY4, PTC2, PTC3,
PTP2, PTP3, RAD53, RAD55, RAD57, REG1, REG2, RPN4, RTF1, RTT107, RTT109, SET4, SHU1, SHU2, SIF2, SIP2, SKN7, SLX1, SLX4, SNF1, SNF4, SNT1, SPP382, SPT4, SPT5,
SRS2, STN1, TDA1, TEL2, TEN1, TIF4631, TTI1, TTI2, UBP6, VPS35, YAP1, YPT1, ZEO1
